regulation of recycling endosome localization within postsynapse
Sus scrofa, Gene Ontology annotations

Any process that modulates the frequency, rate or extent of transport or maintenance of location of a postsynaptic recycling endosome within the postsynapse.

Identifier: GO:0099158
Parent terms: is a regulation of intracellular transport; is a regulation of synaptic vesicle recycling
Regulates: regulates synaptic vesicle recycling via endosome
Aspect: biological process
Evidence codes: IBA biological aspect of ancestor

Genes annotated directly (1):
- GRIPAP1 (GRIP1 associated protein 1): involved in, IBA
